Transcription factor: ZNF285 (zinc finger protein 285)
Species: Homo sapiens
Database: DoRothEA, low-confidence levels D and E
Confidence scale: A (highest, curated) to E (lowest, predicted from motifs or co-expression)

Confidence E, positive mode of regulation (79):
ZNF181, ZNF233, THNSL1, THAP9, ZNF132, NMNAT1, PIP4K2B, ZNF549, DCP1B, ZNF594, EXD2, ZNF527, ZNF420, MTFR1L, ZFP82, ZNF214, ZNF667, SLC27A1, ZNF780B, PCDHGA1, ZNF2, TRMT10B, ZNF781, BTRC, ZFP2,
ZNF470, DEMA1, HEMK2, ZNF835, ZNF229, SENP8, ZNF607, ZNF211, ATG4C, TIGD7, RBM4B, AMIGO1, ZSCAN26, LRSAM1, SLC46A1, ZNF502, LMAN2L, ZNF320, UBE3B, CDK20, ZNF471, ZNF585B, ZNF74, ZNF329, ZFHX2,
ZNF135, C2orf42, DET1, ZKSCAN3, GIN1, ZNF32, ZNF585A, IFTAP, HEATR6, BCS1L, ZNF671, ZNF174, C22orf39, WDCP, ZNF879, ZNF691, OMA1, ZNF382, GKAP1, ZNF322, ZNF415, C19orf44, STK33, CCDC127, ZNF404,
FASTKD1, ZNF582, MTNAP1, OSGEPL1
